Organism: Gallus gallus
Source: Gene Ontology annotations
Aspect: biological process
Evidence codes: IDA direct assay

Genes annotated directly (1):
- MYH9 (myosin, heavy chain 9, non-muscle): involved in, IDA PMID:1512291

Further genes annotated to more specific terms (4):
A0A8V0ZUU8, MYBPC2, MYH11, TCAP

GO term: myosin filament assembly
The aggregation, arrangement and bonding together of a filament composed of myosin molecules.
Identifier: GO:0031034
Parent terms: is a myosin filament organization; is a protein-containing complex assembly
Child terms with annotated genes: striated muscle myosin thick filament assembly (4)
